# Alphapapillomavirus 7 E1 (gene: E1)

Organism: Homo sapiens
Source: Enrichr library Virus-Host PPI P-HIPSTer 2020
Set type: human proteins that interact, or are predicted to interact, with a virus or viral protein
Resource: http://phipster.org/

Genes (21):
TERF2, CTNNB1, YWHAQ, YWHAE, SRC, CD8A, STAT3, GRB2, ELAVL1, ESR1, MDM2, YWHAZ, RBL2, VCP, YWHAH, SFN, RB1, YWHAG, YWHAB, TAP2, ATM
